Gene set: Common Pathway of Fibrin Clot Formation
Species: Homo sapiens
Database: Harmonizome dataset Reactome Pathways 2024
Link: https://reactome.org/PathwayBrowser/#/R-HSA-140875
Set type: pathway
Association: protein-pathway associations from curated pathways
Measurement: association by literature curation

Genes (22):
CD177, F10, F13A1, F13B, F2, F2R, F5, F8, FGA, FGB, FGG, PF4, PF4V1, PROC, PROCR, PROS1, PRTN3, SERPINA5, SERPINC1, SERPIND1, SERPINE2, THBD
